# HOXA13 (homeobox A13)

Organism: Homo sapiens
Source: ChEA3 tissue library, osteoblast
Content: genes co-expressed with the factor in samples of this tissue

Co-expressed genes (300):
HAND2, ANGPT1, HOXA10, CPM, PTX3, HOXA11, FMO2, FOXO1, MME, SLPI, TIMP4, FABP4, HS3ST4, RARRES2P2, ANGPTL7, AKR1C2, SSTR5, NCBP2L, ALDH1A2, CYP4F27P, SOX13, RP11-483K5.2, RXFP2, ADRA2A, CIDEC,
FMO1, EXTL2P1, RP11-430A19.2, TMEM196, TPM3P8, MMP7, AC226119.4, RP11-535I24.2, TSHR, ACKR1, MMP13, CADM3, ROR2, RP11-18M17.1, AKR1C3, PTGFR, OR7E87P, LAMA2, OR10AB1P, CDH20, FKBP5, CCL13, SCARA5, RP11-475C16.1, VSNL1,
CDKN1C, CTXN3, THBS4, CILP, RPS7P8, SCUBE2, CTD-3107M8.2, CHRDL2, NEBL, DSC3, MTND5P32, HOXD9, AC006335.2, RP11-529I21.2, KIZ, METTL21C, HSPA2, NR2F1, KRT223P, PPP1R1C, APOC4-APOC2, RP11-241I20.4, PDGFD, CLEC3B, C15orf61,
RP11-12M9.3, AK2P2, STMN2, HOXD11, RASL10B, DENND10P1, SLC16A12, AKR1C8, CACNB2, SLCO6A1, FAM20A, RP11-153M7.1, MRPS21P3, CHI3L1, CCND3P1, GPX3, RP11-810P12.1, SVEP1, CSRNP3, FMO4, ST13P12, URB1, CLEC14A, TMEM204, IMPA2,
RP11-368J22.2, AC066615.1, SNX18P27, SERPINF1, KCNE3, OCA2, ARHGAP6, CORIN, CA8, NEFL, RP11-566F5.1, ZNF402P, RPS23P2, C4B, C11orf86, CCDC170, RBM46, ADAMTSL2, SESN1, LRRTM3, SLC44A1, DSC2, HOXD10, GCOM1, STEAP4,
KCNK1, PDZD2, AC008155.2, OFD1P2Y, SLC7A10, PDGFRL, CILP2, RP11-467L19.8, PPIAP25, MRO, OR5P4P, GCLC, ATP8B4, ABCB11, KLF5, RP11-356C4.6, CMTM8, TLE6, RP11-350D17.3, FOXO3, CYP4F62P, MGST1, RIN2, MORF4L1P5, PRAC1,
MYZAP, IP6K3, RP11-293D9.2, HNRNPA1P30, RP3-514P16.1, PPARG, AGTR1, RP3-435K13.1, IL1R2, ACSL1, HOXD4, CASP5, NRP2, RAD51AP2, THRAP3P1, PAPLN, DUSP23, CCDC85A, KDR, PRG4, HMGB1P11, MDGA2, SEMA3E, FEZ2, HOXD1,
RPL5P22, HOXD3, ANGPTL2, CCDC192, IKZF2, TAS2R2, SYN2, SMARCD2, RNASET2, CST3, MAOB, HCLS1, CBR4, TSPAN8, FSTL5, ATP4B, EEF2, KLF15, COMP, C6, CRP, RP11-136F16.2, ZHX3, MXD4, SOX10,
CDIPT, CCDC69, HOXA9, PTGER2, ELOVL3, RP11-255I10.1, GSTO3P, STIM1, LOC100421166, CTD-2262B20.1, EVA1C, HR, SCN1A, AC004692.5, ART1, GALNTL5, RERG, H1-6, GPM6B, RP11-159H20.3, TMEM240, ANTXR2, KLHL29, RP11-451M19.2, RP11-130L8.3,
RP5-1106E3.1, GRM4, PCOLCE, IGF2BP2, HMGN2P15, TSPAN4, MAP2K6, BAGE2, FAR2P1, PNMA8B, EFEMP1, CAT, HOXD8, PTPRD, FKBP4P1, TLR4, RP11-1H15.1, RP11-557J10.3, U82695.5, SERPINB7, OPN3, AC007560.1, GS1-124K5.9, RP11-255B23.1, VN1R5,
PPIAL4D, RP11-386G11.11, RP11-119H12.1, SCNN1A, EXOC5P1, RPL7AP31, DEF6, SLC8B1, CFHR1, TBL1X, MCTP2, PCDHGB6, MTUS1, TPT1P5, RP11-144C15.2, KLRC4-KLRK1, SRPX, RP13-198D9.4, OTC, KLF2P1, INSL5, ACSS1, MITF, IFITM2, PNRC1,
SULT1E1, ELANE, REPS2, CPEB3, POM121L3P, TRIM29, TBC1D16, ZNF497, DAP3P1, PHKG1, SLC66A1LP, CTD-3006G17.2, CFH, C8orf89, GPHRA, SCRG1, TBX19, ZBTB16, RPL19P13, PIK3R1, CTD-2313J17.3, SPOCK2, PER1, TSC22D3, TNFRSF6B
